Organism: Homo sapiens
Source: Probes & Drugs

Targets (5):
- CYP1A2 (cytochrome P450 family 1 subfamily A member 2): biochemical pActivity 5.1
- CYP2C19 (cytochrome P450 family 2 subfamily C member 19): biochemical pActivity 5.2
- CYP2C9 (cytochrome P450 family 2 subfamily C member 9): biochemical pActivity 6.9
- CYP2D6 (cytochrome P450 family 2 subfamily D member 6 (gene/pseudogene)): biochemical pActivity 4.8
- CYP3A4 (cytochrome P450 family 3 subfamily A member 4): biochemical pActivity 4.6

Compound: PD229180
